Left ventricular systolic dysfunction
Homo sapiens, Human Phenotype Ontology gene annotations

Abnormality of left ventricular contraction, often defined operationally as an ejection fraction of less than 40 percent.

Identifier: HP:0025169
Parent terms: is a Abnormal left ventricular function
Child terms with annotated genes: Reduced left ventricular ejection fraction (62); Abnormal left ventricular endsystolic diameter (2)

Genes with this phenotype in their diseases (64):
- ABCC6 (ATP binding cassette subfamily C member 6): Generalized arterial calcification of infancy (ORPHA:51608, frequent)
- ABCC9 (ATP binding cassette subfamily C member 9): Familial isolated dilated cardiomyopathy (ORPHA:154, very frequent); intellectual disability and myopathy syndrome (OMIM:619719, 2/6)
- ACTC1 (actin alpha cardiac muscle 1): Familial isolated dilated cardiomyopathy (ORPHA:154, very frequent)
- ACTN2 (actinin alpha 2): Familial isolated dilated cardiomyopathy (ORPHA:154, very frequent)
- ANKRD1 (ankyrin repeat domain 1): Familial isolated dilated cardiomyopathy (ORPHA:154, very frequent)
- BAG3 (BAG cochaperone 3): Familial isolated dilated cardiomyopathy (ORPHA:154, very frequent)
- BAG5 (BAG cochaperone 5): Familial isolated dilated cardiomyopathy (ORPHA:154, very frequent)
- CAP2 (cyclase associated actin cytoskeleton regulatory protein 2): Familial isolated dilated cardiomyopathy (ORPHA:154, very frequent)
- CRYAB (crystallin alpha B): Familial isolated dilated cardiomyopathy (ORPHA:154, very frequent)
- CSRP3 (cysteine and glycine rich protein 3): Familial isolated dilated cardiomyopathy (ORPHA:154, very frequent)
- DES (desmin): Familial isolated dilated cardiomyopathy (ORPHA:154, very frequent)
- DMD (dystrophin): Familial isolated dilated cardiomyopathy (ORPHA:154, very frequent)
- DOLK (dolichol kinase): Familial isolated dilated cardiomyopathy (ORPHA:154, very frequent)
- DSG2 (desmoglein 2): Familial isolated dilated cardiomyopathy (ORPHA:154, very frequent)
- DSP (desmoplakin): Familial isolated dilated cardiomyopathy (ORPHA:154, very frequent)
- ENPP1 (ectonucleotide pyrophosphatase/phosphodiesterase 1): Generalized arterial calcification of infancy (ORPHA:51608, frequent)
- FHL2 (four and a half LIM domains 2): Familial isolated dilated cardiomyopathy (ORPHA:154, very frequent)
- FKTN (fukutin): Familial isolated dilated cardiomyopathy (ORPHA:154, very frequent)
- FLNC (filamin C): Familial isolated dilated cardiomyopathy (ORPHA:154, very frequent)
- GATAD1 (GATA zinc finger domain containing 1): Familial isolated dilated cardiomyopathy (ORPHA:154, very frequent)
- GET3 (guided entry of tail-anchored proteins factor 3, ATPase): Familial isolated dilated cardiomyopathy (ORPHA:154, very frequent)
- HAND2 (heart and neural crest derivatives expressed 2): Familial isolated dilated cardiomyopathy (ORPHA:154, very frequent)
- JPH2 (junctophilin 2): Familial isolated dilated cardiomyopathy (ORPHA:154, very frequent)
- LAMA4 (laminin subunit alpha 4): Familial isolated dilated cardiomyopathy (ORPHA:154, very frequent)
- LDB3 (LIM domain binding 3): Familial isolated dilated cardiomyopathy (ORPHA:154, very frequent)
- LMNA (lamin A/C): Hutchinson-Gilford progeria syndrome (ORPHA:740, very rare); Familial isolated dilated cardiomyopathy (ORPHA:154, very frequent)
- LMOD2 (leiomodin 2): Familial isolated dilated cardiomyopathy (ORPHA:154, very frequent)
- MYBPC3 (myosin binding protein C3): Familial isolated dilated cardiomyopathy (ORPHA:154, very frequent)
- MYH6 (myosin heavy chain 6): Familial isolated dilated cardiomyopathy (ORPHA:154, very frequent)
- MYH7 (myosin heavy chain 7): Familial isolated dilated cardiomyopathy (ORPHA:154, very frequent)
- MYPN (myopalladin): Familial isolated dilated cardiomyopathy (ORPHA:154, very frequent)
- NEXN (nexilin F-actin binding protein): Familial isolated dilated cardiomyopathy (ORPHA:154, very frequent)
- NRAP (nebulin related anchoring protein): Familial isolated dilated cardiomyopathy (ORPHA:154, very frequent)
- PLN (phospholamban): Familial isolated dilated cardiomyopathy (ORPHA:154, very frequent)
- POMT2 (protein O-mannosyltransferase 2): muscular dystrophy-dystroglycanopathy (congenital with impaired intellectual development), type B, 2 (OMIM:613156, occasional); POMT2-related limb-girdle muscular dystrophy R14 (ORPHA:206559, occasional)
- POPDC2 (popeye domain cAMP effector 2): Cardiac Conduction Disease with or without Dilated Cardiomyopathy 2 (OMIM:621367, 1/4)
- PPCS (phosphopantothenoylcysteine synthetase): Familial isolated dilated cardiomyopathy (ORPHA:154, very frequent)
- PPP1R13L (protein phosphatase 1 regulatory subunit 13 like): arrhythmogenic cardiomyopathy with variable ectodermal abnormalities (OMIM:620519, 12/13)
- PRDM16 (PR/SET domain 16): Familial isolated dilated cardiomyopathy (ORPHA:154, very frequent); left ventricular noncompaction 8 (OMIM:615373, 2/3)
- PSEN1 (presenilin 1): Familial isolated dilated cardiomyopathy (ORPHA:154, very frequent)
- PSEN2 (presenilin 2): Familial isolated dilated cardiomyopathy (ORPHA:154, very frequent)
- RAF1 (Raf-1 proto-oncogene, serine/threonine kinase): Familial isolated dilated cardiomyopathy (ORPHA:154, very frequent)
- RBM20 (RNA binding motif protein 20): Familial isolated dilated cardiomyopathy (ORPHA:154, very frequent); dilated cardiomyopathy 1DD (OMIM:613172)
- RPL3L (ribosomal protein L3 like): Familial isolated dilated cardiomyopathy (ORPHA:154, very frequent)
- SCN5A (sodium voltage-gated channel alpha subunit 5): Familial isolated dilated cardiomyopathy (ORPHA:154, very frequent)
- SDHA (succinate dehydrogenase complex flavoprotein subunit A): Familial isolated dilated cardiomyopathy (ORPHA:154, very frequent)
- SDHD (succinate dehydrogenase complex subunit D): Mitochondrial Complex II Deficiency Nuclear Type 3 (OMIM:619167, 1/1)
- SGCD (sarcoglycan delta): Familial isolated dilated cardiomyopathy (ORPHA:154, very frequent)
- SGCG (sarcoglycan gamma): Gamma-sarcoglycan-related limb-girdle muscular dystrophy R5 (ORPHA:353, occasional)
- SLC6A6 (solute carrier family 6 member 6): hypotaurinemic retinal degeneration and cardiomyopathy (OMIM:145350, 2/2)
- SOX17 (SRY-box transcription factor 17): primary pulmonary hypertension 7 (OMIM:621248, 1/1)
- TAF1A (TATA-box binding protein associated factor, RNA polymerase I subunit A): Familial isolated dilated cardiomyopathy (ORPHA:154, very frequent)
- TAFAZZIN (tafazzin, phospholipid-lysophospholipid transacylase): Familial isolated dilated cardiomyopathy (ORPHA:154, very frequent)
- TCAP (titin-cap): Familial isolated dilated cardiomyopathy (ORPHA:154, very frequent)
- TMPO (thymopoietin): Familial isolated dilated cardiomyopathy (ORPHA:154, very frequent)
- TNNC1 (troponin C1, slow skeletal and cardiac type): Familial isolated dilated cardiomyopathy (ORPHA:154, very frequent)
- TNNI3 (troponin I3, cardiac type): Familial isolated dilated cardiomyopathy (ORPHA:154, very frequent)
- TNNT2 (troponin T2, cardiac type): Familial isolated dilated cardiomyopathy (ORPHA:154, very frequent)
- TPM1 (tropomyosin 1): Familial isolated dilated cardiomyopathy (ORPHA:154, very frequent)
- TTN (titin): Familial isolated dilated cardiomyopathy (ORPHA:154, very frequent)
- TXNRD2 (thioredoxin reductase 2): Familial isolated dilated cardiomyopathy (ORPHA:154, very frequent)
- VCL (vinculin): Familial isolated dilated cardiomyopathy (ORPHA:154, very frequent)
- VEZF1 (vascular endothelial zinc finger 1): Familial isolated dilated cardiomyopathy (ORPHA:154, very frequent)
- ZMPSTE24 (zinc metallopeptidase STE24): Hutchinson-Gilford progeria syndrome (ORPHA:740, very rare)

Further genes annotated to more specific terms (31):
AARS2, ACADVL, ALPK3, B2M, C10orf71, COA6, COQ4, DST, DYSF, EMD, FHOD3, FLII, GNPTAB, GTPBP3, KCNJ2, KLHL24, LAMA2, LAMP2, MRPL39, MYZAP, NPPA, POLG, POLG2, RRAGC, RRAGD,
RRM2B, SLC25A4, TOP3A, TRIM63, TTR, TWNK
